# luteinizing hormone signaling pathway (GO:0042700)

Organism: Mus musculus
Source: miEAA, GO Annotations indirect mature

microRNAs (5):
mmu-miR-338-5p, mmu-miR-339-5p, mmu-miR-466f-3p, mmu-miR-467f, mmu-miR-503-5p
